# peptide 18

Organism: Homo sapiens
Source: Probes & Drugs

Targets (4):
- FURIN (furin, paired basic amino acid cleaving enzyme): inhibitor; biochemical pActivity 8.37; cellular pActivity 8.37
- PCSK7 (proprotein convertase subtilisin/kexin type 7): inhibitor; biochemical pActivity 7.86; cellular pActivity 7.86
- PCSK2 (proprotein convertase subtilisin/kexin type 2): inhibitor; biochemical pActivity 9.62; cellular pActivity 9.62
- PCSK6 (proprotein convertase subtilisin/kexin type 6): inhibitor; biochemical pActivity 8.51; cellular pActivity 8.51
